Organism: Homo sapiens
Source: MSigDB 2026.2.Hs, GO biological process

Members (13):
BMPR1B BMPR2 CTDSPL2 EIF2AK3 PTHLH RARG RFLNA RFLNB SMAD7 SOX9 SULF1 SULF2 TSKU

Gene set: GOBP_CHONDROCYTE_DEVELOPMENT
chondrocyte development
Exact source: GO:0002063
